GO term: heat shock protein binding
Species: Gallus gallus
Database: Gene Ontology annotations
Description: Binding to a heat shock protein, a protein synthesized or activated in response to heat shock.
Identifier: GO:0031072
Parent terms: is a protein binding
Child terms with annotated genes: Hsp70 protein binding (30); Hsp27 protein binding (1); Hsp90 protein binding (27)
Aspect: molecular function
Evidence codes: IBA biological aspect of ancestor; IEA electronic annotation; IPI physical interaction; ISS sequence or structural similarity

Genes annotated directly (5):
- CDC37 (cell division cycle 37): enables, IBA; IEA
- DNAJC9 (DnaJ heat shock protein family (Hsp40) member C9): enables, IBA; IEA
- HSF1 (heat shock transcription factor 1): enables, IEA; ISS
- HSP90AA1 (heat shock protein 90 alpha family class A member 1): enables, IPI with UniProtKB:A0A1D5PFJ6 (occurs in brain; occurs in liver; occurs in oviduct; occurs in cytosol) PMID:8423808
- HSPA8 (heat shock protein family A (Hsp70) member 8): enables, IBA; IEA

Genes annotated directly: enables, IEA (30):
- DNAJB6 (DnaJ heat shock protein family (Hsp40) member B6)
- DNAJC7 (DnaJ heat shock protein family (Hsp40) member C7)
- METTL21C (methyltransferase like 21C)
- FAF1 (Fas associated factor 1)
- METTL23 (methyltransferase like 23)
- HSP90AB1 (heat shock protein 90 alpha family class B member 1)
- APOA1 (apolipoprotein AI)
- DNAJA3 (DnaJ heat shock protein family (Hsp40) member A3)
- GPR37 (G protein-coupled receptor 37)
- DNAJA4 (DnaJ heat shock protein family (Hsp40) member A4)
- DNAJA1 (DnaJ heat shock protein family (Hsp40) member A1)
- PARK2 (parkin RBR E3 ubiquitin protein ligase)
- HTT (huntingtin)
- A0A8V0XYT6
- CAMKMT (calmodulin-lysine N-methyltransferase)
- TPR (translocated promoter region, nuclear basket protein)
- ITGB2 (integrin subunit beta 2)
- LOC425431 (dnaJ homolog subfamily A member 1-like)
- PDXP (pyridoxal phosphatase)
- BAG2 (BAG cochaperone 2)
- METTL21A (methyltransferase like 21A)
- STUB1 (STIP1 homology and U-box containing protein 1)
- METTL22 (methyltransferase like 22)
- BCOR (BCL6 corepressor)
- FKBP4 (FK506 binding protein 4)
- LMAN2 (lectin, mannose binding 2)
- DNAJA2 (DnaJ heat shock protein family (Hsp40) member A2)
- PPID (peptidylprolyl isomerase D)
- METTL18 (methyltransferase like 18)
- FKBP5 (FK506 binding protein 5)

Genes annotated directly: enables, IBA (7):
- HSPA5 (heat shock 70kDa protein 5 (glucose-regulated protein, 78kDa))
- HSPA9 (heat shock protein family A (Hsp70) member 9)
- TOMM34 (translocase of outer mitochondrial membrane 34)
- HSPA2 (heat shock protein family A (Hsp70) member 2)
- CDC37L1 (cell division cycle 37 like 1)
- HSPA14 (heat shock protein family A (Hsp70) member 14)
- HSPA13 (heat shock protein family A (Hsp70) member 13)

Further genes annotated to more specific terms (41):
A0A8V0ZRL8, A0A8V1AFM6, AHR1A, AHSA1, CHORDC1, DNAJB1, DNAJB12, DNAJB14, DNAJB2, DNAJB8, DNAJC10, DNAJC18, DNAJC2, DNAJC8, DNLZ, ERN1, ESR1, FICD, FKBP6, GMEB1, HDAC8, HIF1A, HIKESHI, IQCG, KSR1,
NPAS2, NR3C1, PGR, PPEF2, PTGES3, PTGES3L, RNF207, SACS, SLC12A2, ST13, STIP1, TELO2, TSC2, UNC45A, UNC45B, USP19
